Organism: Homo sapiens
Source: miEAA, GO Annotations indirect mature

microRNAs (316):
hsa-let-7a-5p hsa-let-7b-5p hsa-let-7c-5p hsa-let-7d-5p hsa-let-7e-5p hsa-let-7f-5p hsa-let-7g-5p hsa-let-7i-5p hsa-miR-1-3p hsa-miR-103a-3p hsa-miR-106a-5p hsa-miR-106b-5p hsa-miR-10a-5p hsa-miR-1193 hsa-miR-122-5p hsa-miR-1231 hsa-miR-1237-3p hsa-miR-1255b-2-3p hsa-miR-125a-5p hsa-miR-125b-5p hsa-miR-1267 hsa-miR-127-5p hsa-miR-1271-3p hsa-miR-1273h-3p hsa-miR-1277-5p
hsa-miR-128-3p hsa-miR-1283 hsa-miR-129-5p hsa-miR-1292-5p hsa-miR-1294 hsa-miR-1298-3p hsa-miR-1299 hsa-miR-1303 hsa-miR-1304-3p hsa-miR-1323 hsa-miR-140-5p hsa-miR-142-3p hsa-miR-143-5p hsa-miR-144-3p hsa-miR-1468-5p hsa-miR-1470 hsa-miR-153-5p hsa-miR-155-5p hsa-miR-17-5p hsa-miR-181a-2-3p hsa-miR-181a-5p hsa-miR-187-5p hsa-miR-190a-3p hsa-miR-196a-5p hsa-miR-196b-5p
hsa-miR-197-3p hsa-miR-200c-5p hsa-miR-202-3p hsa-miR-203b-5p hsa-miR-204-3p hsa-miR-204-5p hsa-miR-20a-5p hsa-miR-20b-5p hsa-miR-21-5p hsa-miR-211-5p hsa-miR-2115-3p hsa-miR-214-5p hsa-miR-218-2-3p hsa-miR-218-5p hsa-miR-221-3p hsa-miR-221-5p hsa-miR-222-3p hsa-miR-2392 hsa-miR-24-3p hsa-miR-26b-5p hsa-miR-298 hsa-miR-302a-3p hsa-miR-302b-3p hsa-miR-302c-3p hsa-miR-302d-3p
hsa-miR-302e hsa-miR-3065-3p hsa-miR-30b-5p hsa-miR-3116 hsa-miR-3120-3p hsa-miR-3121-3p hsa-miR-3125 hsa-miR-3126-3p hsa-miR-3127-3p hsa-miR-3135b hsa-miR-3145-3p hsa-miR-3156-5p hsa-miR-3157-5p hsa-miR-3160-5p hsa-miR-3173-5p hsa-miR-3178 hsa-miR-3193 hsa-miR-320a-3p hsa-miR-320b hsa-miR-320c hsa-miR-320d hsa-miR-324-3p hsa-miR-324-5p hsa-miR-335-3p hsa-miR-34a-5p
hsa-miR-3606-5p hsa-miR-361-5p hsa-miR-3614-3p hsa-miR-362-5p hsa-miR-3652 hsa-miR-3658 hsa-miR-3664-5p hsa-miR-367-5p hsa-miR-3672 hsa-miR-3678-3p hsa-miR-369-3p hsa-miR-3691-3p hsa-miR-3692-5p hsa-miR-372-3p hsa-miR-373-3p hsa-miR-374a-5p hsa-miR-374b-5p hsa-miR-374c-5p hsa-miR-378j hsa-miR-383-5p hsa-miR-3916 hsa-miR-3927-3p hsa-miR-3928-5p hsa-miR-3938 hsa-miR-3973
hsa-miR-410-3p hsa-miR-412-3p hsa-miR-4252 hsa-miR-4263 hsa-miR-4284 hsa-miR-4288 hsa-miR-4310 hsa-miR-4312 hsa-miR-4316 hsa-miR-4319 hsa-miR-4423-5p hsa-miR-4429 hsa-miR-4430 hsa-miR-4455 hsa-miR-4458 hsa-miR-4460 hsa-miR-4469 hsa-miR-4471 hsa-miR-449b-3p hsa-miR-449c-3p hsa-miR-4500 hsa-miR-4524a-3p hsa-miR-4639-3p hsa-miR-4646-5p hsa-miR-4650-3p
hsa-miR-4659a-3p hsa-miR-4659b-3p hsa-miR-4667-3p hsa-miR-4680-3p hsa-miR-4690-3p hsa-miR-4694-3p hsa-miR-4711-3p hsa-miR-4722-3p hsa-miR-4727-3p hsa-miR-4728-3p hsa-miR-4731-5p hsa-miR-4732-3p hsa-miR-4735-5p hsa-miR-4755-5p hsa-miR-4760-5p hsa-miR-4764-5p hsa-miR-4769-3p hsa-miR-4772-5p hsa-miR-4775 hsa-miR-4782-5p hsa-miR-4789-3p hsa-miR-4793-5p hsa-miR-4797-5p hsa-miR-484 hsa-miR-498-5p
hsa-miR-5006-3p hsa-miR-5007-5p hsa-miR-500a-3p hsa-miR-500b-3p hsa-miR-500b-5p hsa-miR-501-5p hsa-miR-5011-5p hsa-miR-504-3p hsa-miR-5088-3p hsa-miR-511-3p hsa-miR-513b-3p hsa-miR-516b-5p hsa-miR-5196-3p hsa-miR-519d-3p hsa-miR-519d-5p hsa-miR-520a-3p hsa-miR-520b-3p hsa-miR-520c-3p hsa-miR-520d-3p hsa-miR-520e-3p hsa-miR-520f-3p hsa-miR-520g-3p hsa-miR-520h hsa-miR-526b-3p hsa-miR-548a-5p
hsa-miR-548ab hsa-miR-548ad-5p hsa-miR-548ae-5p hsa-miR-548ak hsa-miR-548am-5p hsa-miR-548ap-5p hsa-miR-548aq-5p hsa-miR-548ar-5p hsa-miR-548as-5p hsa-miR-548au-5p hsa-miR-548av-5p hsa-miR-548ay-5p hsa-miR-548b-3p hsa-miR-548b-5p hsa-miR-548bb-5p hsa-miR-548c-5p hsa-miR-548d-5p hsa-miR-548h-5p hsa-miR-548i hsa-miR-548j-5p hsa-miR-548k hsa-miR-548l hsa-miR-548o-3p hsa-miR-548o-5p hsa-miR-548v
hsa-miR-548w hsa-miR-548y hsa-miR-550a-3-5p hsa-miR-550a-3p hsa-miR-550a-5p hsa-miR-550b-2-5p hsa-miR-551b-5p hsa-miR-5582-3p hsa-miR-5589-5p hsa-miR-559 hsa-miR-5680 hsa-miR-5685 hsa-miR-5692b hsa-miR-5692c hsa-miR-5693 hsa-miR-5698 hsa-miR-5706 hsa-miR-576-5p hsa-miR-583 hsa-miR-590-3p hsa-miR-6073 hsa-miR-6077 hsa-miR-6128 hsa-miR-615-3p hsa-miR-623
hsa-miR-632 hsa-miR-643 hsa-miR-6499-3p hsa-miR-6499-5p hsa-miR-6501-5p hsa-miR-6507-3p hsa-miR-6511b-5p hsa-miR-6514-3p hsa-miR-6516-3p hsa-miR-6516-5p hsa-miR-655-3p hsa-miR-656-3p hsa-miR-661 hsa-miR-670-5p hsa-miR-6718-5p hsa-miR-6727-3p hsa-miR-6733-3p hsa-miR-6741-5p hsa-miR-6747-3p hsa-miR-6749-3p hsa-miR-6754-3p hsa-miR-6755-3p hsa-miR-6756-3p hsa-miR-676-5p hsa-miR-6769a-3p
hsa-miR-6776-5p hsa-miR-6794-3p hsa-miR-6799-3p hsa-miR-6804-5p hsa-miR-6806-3p hsa-miR-6807-5p hsa-miR-6811-3p hsa-miR-6811-5p hsa-miR-6818-5p hsa-miR-6826-3p hsa-miR-6831-5p hsa-miR-6839-5p hsa-miR-6847-3p hsa-miR-6849-3p hsa-miR-6859-5p hsa-miR-6864-3p hsa-miR-6866-5p hsa-miR-6871-3p hsa-miR-6875-3p hsa-miR-6882-5p hsa-miR-7-1-3p hsa-miR-7-2-3p hsa-miR-7-5p hsa-miR-7157-5p hsa-miR-7161-3p
hsa-miR-744-3p hsa-miR-7977 hsa-miR-8054 hsa-miR-8055 hsa-miR-8059 hsa-miR-8061 hsa-miR-8069 hsa-miR-8073 hsa-miR-8086 hsa-miR-875-3p hsa-miR-877-5p hsa-miR-888-5p hsa-miR-9-3p hsa-miR-92a-3p hsa-miR-93-5p hsa-miR-98-5p

microRNA set: negative regulation of retrograde protein transport, ER to cytosol (GO:1904153)
